Set: increased myocardial infarction size
Species: Mus musculus (genes given as human orthologs)
Database: Harmonizome dataset MPO Gene-Phenotype Associations
Description: increased size of necrotic area from normal of the myocardium resulting from a sudden insufficiency of arterial or venous blood supply due to emboli, thrombi or mechanical factors (Mammalian Phenotype Ontology, MP_0003037)
Link: http://www.informatics.jax.org/searches/Phat.cgi?id=MP:0003037
Set type: phenotype
Association: gene-phenotype associations from phenotyping studies of knockout mice
Measurement: association by various assays depending on phenotype

Genes (22):
NOL3 SOD1 HMOX1 THBD IL10 NOS2 RNLS FGF2 NT5E BECN1 TGM2 TSC2 GSK3B LIMS2 AIFM1 STAT1 APOD MAPK1 YWHAQ GDF15 PRKCE KIT
